# GW631581B

Organism: Homo sapiens
Source: DSigDB
Evidence: kinase inhibitor profiling, GSK panel

Targets (2):
- FLT3 (fms related receptor tyrosine kinase 3): 9.49% of control activity at 1uM
- KIT (KIT proto-oncogene, receptor tyrosine kinase): 2.8% of control activity at 1uM
